Organism: Homo sapiens
Source: GeneSigDB
Tissue: Breast
Study organism: Human
Platform: Agilent_HumanGenome
Source paper: PMID 20940404, SuppTablea1

Genes (35):
- ACOT2 (acyl-CoA thioesterase 2)
- ADIRF (adipogenesis regulatory factor)
- ASNS (asparagine synthetase (glutamine-hydrolyzing))
- CBS (cystathionine beta-synthase)
- DDIT3 (DNA damage inducible transcript 3)
- DENND6B (DENN domain containing 6B)
- EPRS1 (glutamyl-prolyl-tRNA synthetase 1)
- FANCL (FA complementation group L)
- FASTK (Fas activated serine/threonine kinase)
- GHR (growth hormone receptor)
- GPNMB (glycoprotein nmb)
- H4C15 (H4 clustered histone 15)
- IRX3 (iroquois homeobox 3)
- LYPLAL1 (lysophospholipase like 1)
- NAMPT (nicotinamide phosphoribosyltransferase)
- NGRN (neugrin, neurite outgrowth associated)
- NIBAN1 (niban apoptosis regulator 1)
- PCK2 (phosphoenolpyruvate carboxykinase 2, mitochondrial)
- PDPK1 (3-phosphoinositide dependent protein kinase 1)
- PHGDH (phosphoglycerate dehydrogenase)
- PLEKHA6 (pleckstrin homology domain containing A6)
- PLEKHB2 (pleckstrin homology domain containing B2)
- RAPGEF3 (Rap guanine nucleotide exchange factor 3)
- RTN1 (reticulon 1)
- SLC3A2 (solute carrier family 3 member 2)
- SLC50A1 (solute carrier family 50 member 1)
- SP110 (SP110 nuclear body protein)
- SRP9 (signal recognition particle 9)
- STC2 (stanniocalcin 2)
- TBL1X (transducin beta like 1 X-linked)
- TNFRSF14 (TNF receptor superfamily member 14)
- UBE2L6 (ubiquitin conjugating enzyme E2 L6)
- WDR1 (WD repeat domain 1)
- XBP1 (X-box binding protein 1)
- ZC2HC1A (zinc finger C2HC-type containing 1A)

Signature: Breast_Yang10_36genes
A. Up-regulated genes (N=36)
